Gene list: skeletal muscle fiber differentiation (GO:0098528)
Species: Danio rerio
Database: FishEnrichr library GO Biological Process GeneRIF Predicted zscore
Set type: genes predicted for the term from their co-expression with genes already linked to it

Genes (103):
arf1, prickle1a, gli2a, smo, sp9, cyp2aa9, hdac1, paics, her8a, fgf4, selenoh, sec31a, gli1, cers2b, hspb1, cdx4, myf5, pard6gb, fgf8a, dlx3b, prpf8, cyp26c1, vangl2, lft1, foxd3,
panx1a, crabp2a, tfap2c, nop10, rax, ewsr1a, wnt5b, snai1b, zbtb16a, hmcn2, ybx1, dld, dhfr, gli2b, alcamb, fbn3, rarab, igf2bp1, hes3, pak2a, olig4, nkx6-2, pax3b, tfap2a, ripply1,
isl2a, gar1, plod1a, dla, meis3, sulf1, efemp2a, nkx2.7, foxc1a, utp25, cdk1, col4a6, lamb1a, meox1, cdh2, gbx2, nog1, pes1, selenon, celf1, fbl, fzd7a, fgf3, cemip2, wnt8a,
rpl36, gpc4, wnt3a, hoxb1a, her1, cdx1a, naca, cdkn1ca, yap1, ajuba, neurog1, aplnra, fgfr1a, crabp2b, dpy30, cad, efnb2b, ssrp1a, sae1, lama1, otpa, hoxd4a, hoxc9a, frem1b, col18a1a,
krt8, msgn1, greb1
